Organism: Homo sapiens
Source: Enrichr library DisGeNET
Set type: genes associated with a disease
Resource: https://www.disgenet.org

Genes (17):
CHRNE, MICB, KLRC4-KLRK1, RBM45, NGF, HMGB1, KLRK1, HLA-DRB1, CCL21, CHRNB1, ESR1, MICA, ACHE, P3H3, CCND1, TSHR, MTOR

Set: Thymus Hyperplasia
